trigeminal motor nucleus development
Danio rerio, Gene Ontology annotations

The process whose specific outcome is the progression of the trigeminal motor nucleus over time, from its formation to the mature structure.

Identifier: GO:0021731
Parent terms: is a neural nucleus development; part of pons development
Aspect: biological process
Evidence codes: IMP mutant phenotype

Genes annotated directly (2):
- mdga2a (MAM domain containing glycosylphosphatidylinositol anchor 2a): acts upstream of or within, IMP PMID:25572423
- gli1 (GLI family zinc finger 1): acts upstream of or within, IMP PMID:10331983
